# FOXD4L6 (forkhead box D4 like 6)

Organism: Homo sapiens
Source: ChEA3 tissue library, innate immunity
Content: genes co-expressed with the factor in samples of this tissue

Co-expressed genes (300):
IGHV1-58, RPS2P39, RP11-397D21.1, IGKV2-4, RP11-1180F24.3, IGHV3-36, RP11-1166P10.8, ZNF519P4, BCRP5, SNX18P5, RP1-232L24.2, DBIP1, RP1-232L24.1, SPDYE13, RP11-95I19.2, TRBV15, RP11-439K3.4, AC114755.5, RP11-291H24.1, RP11-546B8.1, RPL36P18, GPN3P1, DDX11L8, FTLP12, CTD-2555K7.1,
RP11-74B21.1, CTD-2503O16.3, OR3A2, RP11-183C12.1, AC002553.4, RP11-471J7.1, ABCD1P4, RP11-10F11.4, CTD-2057J6.2, RP11-326L9.2, IGHVIII-38-1, DAP3P2, RPL30P12, RP11-34H11.6, AC005786.3, RPS15AP32, RPS17P14, AC103563.2, GS1-531I17.3, CTD-2302E22.1, RPS6P2, RP11-281P11.1, OR7E13P, CTA-150C2.20, RPL37AP8,
LCN10, DEFB109D, INHBC, RP11-487E1.2, KRTAP16-1, RP11-941H19.2, RP11-178L8.1, RP11-612J15.3, COX4I2, HSPE1P1, RPSAP24, RP11-51L5.1, HMGB1P30, CTD-3105H18.5, RP13-235E23.1, RPL32P31, FCRL4, AC096649.1, RPL12P12, RP3-340B19.2, RPL19P18, AC005017.2, REN, RP3-399J4.2, RP11-741G21.1,
TRBJ2-2, RP11-365F18.1, CD24P4, AC096579.13, RPL39P38, RPL12P33, RP11-307O1.1, AC016691.2, RPS12P26, FAHD2P1, RPS15AP11, IGHV3OR16-13, RP13-824C8.2, TRAV25, RP11-318G8.1, NPM1P22, RP11-57C13.5, RP11-591L14.1, RP11-566K19.11, DNAJC19P9, AC007969.4, PI16, RP11-478C6.4, RPL18AP8, TRBV11-1,
TRBJ2-3, TRAV12-3, AC005480.1, RPL31P1, RP11-364M6.1, GPR25, RP11-622A1.1, RPS15AP38, CTD-2550O8.7, KLK1, RP3-469D22.1, RPL23AP28, RPS15AP24, IGLV8-61, IGKV1-37, RPLP0P7, AP000797.2, RPL18AP16, RP11-570G20.1, TRAV12-1, RPL37P23, RPL37P1, RP11-229M1.2, RPS26P13, RP11-522B15.1,
RPS8P10, RP11-415K20.1, RP11-115A15.2, COX5AP2, VPREB3, RP11-483K5.2, RP11-221H10.2, TEKT5, RPS15AP5, RPL35AP19, RP11-983G14.3, AC004920.2, IGLV5-37, RPS18P13, AC133141.1, NPM1P45, RP11-555K12.1, TRAV8-6, IGLV4-3, RP4-801G22.3, RPSAP61, HCG22, SNRPEP2, RPL9P5, AC104389.2,
TNFRSF17, RIPK4, RPL5P26, RPSAP7, RP11-322E11.1, RPL23AP14, H3P41, RPS12P2, RP11-259F16.3, RPL37AP1, AC018463.5, RPS15AP12, SNX18P9, NME2P1, CTD-2666L21.3, RP11-302I18.1, RP11-254A17.1, RPL10AP3, RP11-404F10.6, CTA-440B3.1, RP11-85G20.1, CTD-2140B24.4, PPIAP11, AC079922.2, RP11-613F7.1,
IGKV2-10, RP11-438N5.2, RP11-133K1.1, AC009120.8, TRBV19, RP11-485M7.1, EEF1DP5, TRAV35, RP11-771F20.1, CR2, RPS3P6, RP11-179H18.5, RP11-366M4.2, RP11-268I9.1, RP11-20O24.4, TAF9P3, RPS10P20, RPL23AP73, OSTN, RPL7P16, TRBV11-3, H3P44, AC093142.2, OR2L13, RPL7P48,
AC000089.3, TRBV10-3, RP11-366M4.1, CTD-2012J19.2, IGLVI-70, RP13-258O15.1, AC016739.2, CTC-287O8.1, RPS3AP9, RP4-597J3.1, RP11-465N4.2, RP11-159H3.1, AC008155.1, RP11-232L2.1, RPS27P23, TM4SF5, RPL23AP58, IGKV2-18, RPS23P9, RP11-247I13.3, RP1-130G2.1, RPSAP46, RP11-449H3.2, TSTD1, CTD-2015H6.2,
RP11-742D12.1, RP11-797J4.1, RP11-368M16.9, TRBV5-4, EEF1B2P5, PPIAP22, CTB-47B11.1, RPSAP66, AC079834.1, RP3-507I15.1, RP11-147K6.1, RP11-372E1.1, TRBV6-3, RP11-366M4.17, RPS15AP40, RP11-112N23.1, RP13-926M18.1, CTA-242H14.1, RPSAP15, RP1-15D7.1, RPL30P3, HNRNPA1P32, CXCR6, TMEM204, RP11-555K12.2,
RP11-353H3.1, IGLV9-49, H3C9P, ZNF322P1, RP11-887P2.3, CTD-2375G15.1, RPS28P7, RP11-321A17.3, TPI1P4, RPS5P7, RPL27AP5, CTD-2287O16.1, RPSAP1, RP11-438P9.2, TRBV7-8, RP4-575N6.2, RPL23AP61, RP11-676F20.2, RPS4XP7, IGHV3-49, NLRP4, RP3-334F4.2, RPL23AP95, CTD-2290C23.1, AC009474.2,
TRBV30, RP11-471B18.1, C8orf89, RNF212B, AC005534.6, RPL23AP15, RP11-24H1.1, RP11-382N13.1, IGKV1D-39, EEF1A1P34, RP11-156F23.2, RP11-851M3.1, RP11-586D5.3, TRBV7-6, RP11-301A5.2, RP11-10G12.1, SNRPBP1, RP5-882O7.4, NCOR1P2, RP11-618K16.4, RP11-510I21.1, RPS10P21, ZNF581, CTD-2530H12.5, BTF3P14
